Organism: Mus musculus
Source: Mouse Genome Informatics, Mammalian Phenotype annotations of single-gene genotypes

Genes whose perturbation gives this phenotype (17):
- C5ar2 (complement component 5a receptor 2): C5ar2<tm1Gdy>/C5ar2<tm1Gdy> PMID:19620784
- Krt18 (keratin 18): Krt18<tm1Tmm>/Krt18<tm1Tmm> PMID:27689336
- Ifng (interferon gamma): Ifng<tm1Yiw>/Ifng<tm1Yiw> PMID:11864749
- Proc (protein C): Proc<tm1Fjc>/Proc<tm1Fjc> PMID:9788960
- Fas (Fas cell surface death receptor): Fas<lpr>/Fas<lpr> PMID:16118350
- Lgals3 (lectin, galactose binding, soluble 3): Lgals3<tm1Ftl>/Lgals3<tm1Ftl> PMID:17029217
- Abcb4 (ATP-binding cassette, sub-family B member 4): Abcb4<tm1Bor>/Abcb4<tm1Bor> PMID:21292027
- Nf1 (neurofibromin 1): Nf1<tm1Fcr>/Nf1<tm1Fcr> PMID:7926784
- C3 (complement component 3): C3<tm1Crr>/C3<tm1Crr> PMID:19620784
- Igfbp1 (insulin-like growth factor binding protein 1): Igfbp1<tm1Taub>/Igfbp1<tm1Taub> PMID:12511596
- Fga (fibrinogen alpha chain): Fga<tm1Jld>/Fga<tm1Jld> PMID:8929539
- Fasl (Fas ligand): Fasl<gld>/Fasl<gld> PMID:16118350
- Tlr4 (toll-like receptor 4): Tlr4<Lps-d>/Tlr4<Lps-d> PMID:16118350
- Spta1 (spectrin alpha, erythrocytic 1): Spta1<sph>/Spta1<sph> PMID:9373273
- Tcra-J (T cell receptor alpha, joining region): Tcra-J<tm1Tgi>/Tcra-J<tm1Tgi> PMID:16118350
- Nr1h4 (nuclear receptor subfamily 1, group H, member 4): Nr1h4<tm1Gonz>/Nr1h4<tm1Gonz> PMID:17283114
- Nrbf2 (nuclear receptor binding factor 2): Nrbf2<Gt(Ayu21-W143)Imeg>/Nrbf2<Gt(Ayu21-W143)Imeg> PMID:24849286

Phenotype: focal hepatic necrosis
morphological changes resulting from one or more localized areas of pathological death of some or all liver tissue; usually due to irreversible damage
Identifier: MP:0001656
Synonyms: focal liver necrosis; focally necrotic liver
Parent terms: is a hepatic necrosis
